PAPD7
Homo sapiens, miEAA, miRTarBase mature

microRNAs (65):
- hsa-miR-4518
- hsa-miR-2392
- hsa-miR-137-3p
- hsa-miR-4682
- hsa-miR-1910-3p
- hsa-miR-6759-5p
- hsa-miR-8066
- hsa-miR-423-3p
- hsa-miR-92b-3p
- hsa-miR-101-3p
- hsa-miR-6793-5p
- hsa-miR-4719
- hsa-miR-32-5p
- hsa-miR-367-3p
- hsa-miR-548x-3p
- hsa-miR-582-5p
- hsa-miR-3201
- hsa-miR-215-5p
- hsa-miR-4735-5p
- hsa-miR-548ae-3p
- hsa-miR-629-5p
- hsa-miR-3134
- hsa-miR-16-2-3p
- hsa-miR-411-5p
- hsa-miR-25-3p
- hsa-miR-548aj-3p
- hsa-miR-363-3p
- hsa-miR-92a-3p
- hsa-miR-519d-5p
- hsa-miR-6823-5p
- hsa-miR-6511a-5p
- hsa-miR-192-5p
- hsa-miR-4424
- hsa-miR-1266-5p
- hsa-miR-299-5p
- hsa-miR-548j-3p
- hsa-miR-299-3p
- hsa-miR-4639-5p
- hsa-miR-6893-5p
- hsa-miR-195-3p
- hsa-miR-142-3p
- hsa-miR-548am-3p
- hsa-miR-940
- hsa-miR-578
- hsa-miR-6074
- hsa-miR-548ah-3p
- hsa-miR-590-3p
- hsa-miR-6748-5p
- hsa-miR-4791
- hsa-miR-106b-3p
- hsa-miR-93-5p
- hsa-miR-4318
- hsa-miR-2682-5p
- hsa-miR-218-5p
- hsa-miR-1305
- hsa-miR-6808-5p
- hsa-miR-4423-3p
- hsa-miR-34b-5p
- hsa-miR-510-5p
- hsa-miR-548aq-3p
- hsa-miR-6839-3p
- hsa-miR-449c-5p
- hsa-miR-3907
- hsa-miR-4775
- hsa-miR-3200-5p
